# organelle transport along microtubule

Organism: Aspergillus nidulans FGSC A4
Source: Gene Ontology annotations
Aspect: biological process
Evidence codes: IEA electronic annotation

The directed movement of an organelle along a microtubule, mediated by motor proteins. This process begins with the attachment of an organelle to a microtubule, and ends when the organelle reaches its final destination.

Genes annotated directly (1):
- nudA (dynein heavy chain): involved in, IEA

Further genes annotated to more specific terms (15):
nudE, nudG, ANIA_06323, klpA, ANIA_02101, nudI, benA, ANIA_04664, uncB, ANIA_01953, nudC, eb1, ANIA_03589, uncA, ANIA_10804

Identifier: GO:0072384
Synonyms: microtubule-based organelle localization
Parent terms: is a transport along microtubule; is a establishment of organelle localization
Child terms with annotated genes: nuclear migration along microtubule (11); vesicle transport along microtubule (5)
